PMC3864900 F3
Homo sapiens, Enrichr library PFOCR Pathways 2023

Study: PMC3864900
Set type: genes read from a pathway figure of a published paper
Resource: https://pfocr.wikipathways.org/

Genes (9):
IRF3, MIB1, MIB2, NOD2, TANK, TBK1, TRIM23, TRIM25, TRIM56
